Organism: Homo sapiens
Source: Harmonizome dataset GAD Gene-Disease Associations
Association: gene-disease associations curated from genetic association studies
Measurement: genetic association by data aggregation from genome-wide association and other genetic association studies

Genes (159):
FTO, ANGPTL6, CD40LG, PPP1R3A, SLC27A1, CX3CR1, C3, ABCA1, LCT, FABP1, ESR1, IRS1, SERPINE1, VIPR2, PCK1, ZMPSTE24, ESR2, OPN4, CRY2, ABCG8, GHR, USF1, TCF7L2, MTHFR, VDR,
WRN, WFS1, THBS2, FAAH, IL1B, FDFT1, IDE, SREBF2, CSH1, APOC3, SREBF1, ELN, VKORC1, IL18, PON1, PPARG, APOE, RETN, P2RY12, BMAL1, ADCYAP1, PDE4D, GH2, ACADS, AGT,
PAX4, MKKS, LEP, CLOCK, LEPR, CCL2, ADA, LDLR, PDZK1, UCP1, IL15, TNF, ACE, LIMK1, IGF2BP2, GPX1, CPB2, TIMELESS, ADIPOR1, PPARGC1A, TNFRSF13B, UCP2, PALLD, HMOX1, GHSR,
F3, KCNJ11, ABCC8, ABCC6, PSMA6, UTS2, ADIPOR2, UCP3, LIPC, VIP, AGTR1, VEGFA, APOA4, CSH2, BCHE, CETP, HNRNPUL1, LMNA, PECAM1, AGTR2, ADRB3, LTA, TRIB3, FGB, GNB3,
PER2, ANXA5, IL1A, OR13G1, AHSG, FABP2, ENPP1, ALOX5AP, MMP3, TLR4, FOXC2, LRP8, AR, NCOA3, PTGIS, COL3A1, HSD11B1, ACACB, ROS1, PARL, CCL11, IGFBP1, FADS2, SELE, APOB,
MMP12, UBL5, PDX1, PTGS1, IL10, NOS3, EDN1, NPY, ADRB2, AMPD1, ITGB2, FNTA, BMAL2, GCLM, MMP1, AKAP10, HSPA8, GLO1, LTA4H, NPAS2, PPARA, LGALS2, FNTB, ADIPOQ, PLIN1,
APOA5, PLCB4, IL15RA, GJA4, DRD2, ICMT, PTGS2, GHRL, CTSG

Set: metabolic syndrome X
